GO term: cellular response to staurosporine
Species: Sus scrofa
Database: Gene Ontology annotations
Description: Any process that results in a change in state or activity of a cell (in terms of movement, secretion, enzyme production, gene expression, etc.) as a result of a staurosporine stimulus.
Identifier: GO:0072734
Parent terms: is a cellular response to alkaloid; is a response to staurosporine
Aspect: biological process
Evidence codes: IEA electronic annotation

Genes annotated directly (3):
- CASP6 (caspase 6): involved in, IEA
- CASP3 (caspase 3): involved in, IEA
- CASP7 (caspase 7): involved in, IEA
